Organism: Homo sapiens
Source: DisGeNET, all sources
Class: Finding

Score 0.1 to 0.3 (48):
BMP2, BMPR1B, CREBBP, NKX2-5, EFNB1, EP300, BPTF, GPC4, FGF10, FGFR1, FGFR3, FGFR2, FLNA, GATA6, GJA5, GJA8, GLI3, HOXD13, KCNH1, MEIS2, NEK1, NPR2, PPP2R1A, TAF6, TBX1,
TNNT3, TRPS1, TWIST1, UBE2A, GDF5, NAA10, NOG, TRIP12, KIAA0753, MED12, ABCC9, SF3B4, EBP, MORC2, ADNP, CCDC22, CHST11, WDPCP, ASXL3, TRAF7, PIGO, NKX2-6, SUMF1

Disease: Broad hallux
UMLS: C1867131
